Organism: Homo sapiens
Source: Rat Genome Database disease ontology annotations
Evidence codes: IAGP association of genotype and phenotype

Genes annotated directly (1):
- REL (REL proto-oncogene, NF-kB subunit): IAGP from ClinVar; IAGP from OMIM; IAGP from ClinVar PMID:25741868; 1 more

Disease: immunodeficiency 92
A primary immunodeficiency disease that is characterized by the onset of recurrent infections in infancy or early childhood and that has material basis in homozygous mutation in the REL gene on chromosome 2p16.
Identifier: DOID:0061062
Synonyms: IMD92
Parent terms: is a autosomal recessive disease; is a primary immunodeficiency disease
